# negative regulation of phagocytosis

Organism: Mus musculus
Source: Gene Ontology annotations
Aspect: biological process
Evidence codes: IDA direct assay; IEA electronic annotation; IGI genetic interaction; IMP mutant phenotype; ISO sequence orthology; ISS sequence or structural similarity

Any process that stops, prevents, or reduces the frequency, rate or extent of phagocytosis.

Genes annotated directly (19):
- Adipoq (adiponectin, C1Q and collagen domain containing): involved in, ISS; IEA; ISO
- Atg3 (autophagy related 3): acts upstream of or within, IMP PMID:24035364
- Atg5 (autophagy related 5): acts upstream of or within, IMP PMID:24035364
- Atg7 (autophagy related 7): acts upstream of or within, IMP (occurs in macrophage) PMID:24035364
- Cnn2 (calponin 2): acts upstream of or within, IMP (negatively regulates phagocytosis) PMID:18617524
- Csk (c-src tyrosine kinase): involved in, ISO; IEA
- Dysf (dysferlin): acts upstream of or within, IMP (occurs in macrophage) PMID:18276788; IMP (occurs in monocyte) PMID:18276788; ISO PMID:18276788 | involved in, IEA
- Fcgr2b (Fc receptor, IgG, low affinity IIb): acts upstream of or within, IMP (negatively regulates phagocytosis) PMID:12385742
- Pip4p2 (phosphatidylinositol-4,5-bisphosphate 4-phosphatase 2): involved in, IMP PMID:29378918
- Plscr1 (phospholipid scramblase 1): involved in, ISS; ISO
- Rack1 (receptor for activated C kinase 1): involved in, ISS; IEA; ISO
- Sirpa (signal-regulatory protein alpha): involved in, IMP (occurs in microglial cell) PMID:21401967; ISO; IEA
- Sirpb1a (signal-regulatory protein beta 1A): involved in, IEA
- Sirpb1b (signal-regulatory protein beta 1B): involved in, IEA
- Sirpb1c (signal-regulatory protein beta 1C): involved in, IEA
- Snx3 (sorting nexin 3): involved in, ISS; ISO
- Syt11 (synaptotagmin XI): involved in, IMP (occurs in macrophage) PMID:23303671; IDA PMID:28686317
- Tgfb1 (transforming growth factor, beta 1): involved in, ISO; IEA
- Tlr2 (toll-like receptor 2): involved in, IGI with UniProtKB:P05067, UniProtKB:P49768 (occurs in cerebral cortex; has input UniProtKB:P05067-PRO_0000000092) PMID:22198949; IMP (part of cellular response to amyloid-beta; occurs in macrophage; has input ComplexPortal:CPX-1134) PMID:22198949

Genes annotated directly: involved in, ISO (4):
- Cd47 (CD47 antigen (Rh-related antigen, integrin-associated signal transducer))
- Prtn3 (proteinase 3)
- Pten (phosphatase and tensin homolog)
- Sftpd (surfactant associated protein D)

Further genes annotated to more specific terms (5):
Appl1, Siglece, Hmgb1, Cd300a, Cd300lf

Identifier: GO:0050765
Synonyms: down regulation of phagocytosis; down-regulation of phagocytosis; downregulation of phagocytosis
Parent terms: is a negative regulation of endocytosis; is a regulation of phagocytosis
Regulates: negatively regulates phagocytosis
Child terms with annotated genes: negative regulation of phagocytosis, engulfment (2); negative regulation of Fc-gamma receptor signaling pathway involved in phagocytosis (1); negative regulation of apoptotic cell clearance (2)
